# Yersinia infection

Organism: Rattus norvegicus
Source: miEAA, KEGG mature

microRNAs (21):
- rno-miR-181c-5p
- rno-miR-27b-3p
- rno-miR-29a-3p
- rno-miR-27a-3p
- rno-miR-30c-1-3p
- rno-miR-146a-5p
- rno-miR-124-3p
- rno-miR-351-3p
- rno-miR-21-5p
- rno-miR-199a-5p
- rno-miR-350
- rno-miR-290
- rno-miR-141-3p
- rno-miR-9a-5p
- rno-miR-29b-3p
- rno-miR-190a-5p
- rno-miR-133a-5p
- rno-miR-384-5p
- rno-miR-24-3p
- rno-miR-203a-3p
- rno-miR-134-5p
